Organism: Homo sapiens
Source: Enrichr library Tissue Protein Expression from ProteomicsDB
Set type: proteins with high abundance in a cell line or tissue by mass spectrometry
Resource: https://www.proteomicsdb.org/

Genes (301):
BTBD7, GJB5, LRFN3, ZBTB41, ZNF773, NR2E3, ZSWIM7, CGRRF1, SPOP, TIGD4, CHRNA9, TLR4, HSP90AB3P, ZP3, INSIG1, CDX1, BSN, USHBP1, C1QL1, NMU, NACA4P, ASIC3, CFAP77, ENTHD1, MGAT4C,
USP51, FTH1P19, ALLC, C1orf53, C11orf71, PELI1, CDK8, NRARP, RADIL, CSPG5, DNAJC4, ST6GALNAC3, OR52R1, HLF, OR4K13, GRIN2B, PHF19, HOXA2, WNT1, KLHDC1, TMEM14A, DPRX, MUC17, TSPYL2, WWP1,
NECAB3, EID2, BATF2, LTB, ANKRD60, HARBI1, DUSP1, ZNF692, IFNA10, PPARGC1A, ZBED8L, KCNJ5, SYCP2L, NIPAL3, FRA10AC1, POFUT3, GPR119, COX10, TMEM175, FBXO8, LINC03042, KRT40, LMTK1, ANKRD16, KCNJ15,
SLC7A14, DDIT4, RUBCNL, GDF5-AS1, SACK1A, PCDHGA4, ORAI3, GJA3, SOCS1, EDN1, TUBE1, SPSB4, LHFPL3, KDM4D, RETREG1, TUB, SLC10A4, ANKRD9, TRPM6, ZNF583, SLC32A1, PCDHA5, TAS1R1, IL9R, PRECSIT,
SLC2A11, UPK3BL1, HES6, KNCN, HTR1A, SGK1, SPSB1, MSANTD3, WDR5B, ADAMTS19, DTX1, PCDHB7, SLC71A1, OR10A7, SNN, IER5L, GPR19, OR4S2, IL17F, TLE2, N4BP2L2, ADGRF2P, BNIPL, HRH2, PGAP2,
CTAGE9, JPH3, TBX6, OLIG3, ZNF562, SAXO4, FGF11, DGKH, C1QTNF4, RNF19A, DUSP7, OSR2, ZNF816, CALR3, ZBTB38, ZNF813, POU4F2, RBM11, B9D2, ZNF831, ZNF420, IL12B, TAS2R60, ZNF57, SNURFL,
TSPO, SLC39A12, AMZ1, CHST4, NCOA3, TAS2R8, CYP4Z1, PARM1, ZNF577, ZNF630, CAPSL, UBTFL1, ASIC2, GRK1, ZNF182, RAB26, CDIN1, BCL2A1, SHCBP1L, ETV4, CMTM2, TGIF1, ABHD8, ZNF440, PRSS16,
S1PR3, HERC2P3, DZANK1, TTC41P, CTC1, MYOD1, INSYN2B, LINC02875, USP12, GTF2IRD1, ZNF793, ZNF84, POU1F1, ZNF345, RASGEF1A, CLDN15, ZNF341, FBXL14, HRH3, UBE2W, CASTOR3P, PSMB11, FUZ, SERGEF, RPS6KL1,
PLIN5, SCGB2A2, RAD52, ENPP7, DYNLT4, SUV39H1, CNBD1, LINC03122, KLHL18, TKTL2, ZAN, PTH2R, AANAT, SLC35B4, RCAN1, GATA5, ZSWIM3, EEPD1, TYW1B, KLHL13, GALNT14, RIMBP3, CCND3, HCRTR1, ADCY1,
FBXO42, GUCY2F, ATXN7L2, SLC6A9, SLC49A3, VN1R1, IER5, BFAR, CRHR1, TNFRSF11A, PPP2R3C, RASGRP4, PRKAG3, ZNF776, PAX7, CBLN3, CENPP, HOXC10, SPATA24, NR1H2, RNF125, PET117, ZNF174, CD96, ARL13A,
HRES1, CNR1, SH2B3, CDY2A, CALY, KRTAP19-5, CAPRIN2, XRRA1, P2RY8, TIMM23, EGFL8, PRAMEF1, CST8, PEX7, TMUB2, PRSS38, OSGIN1, ZBED11, GABRB1, RPH3AL, LCTL, FSIP1, ZNF524, RBM38, THRSP,
CX3CR1, SAP25, ZNF560, FMN2, ADRA1B, GJA4, LRIT2, HLA-H, SV2C, AMBRA1, MIER2, GRPR, ZNF404, NFKBIL1, SPZ1, CYP11B1, HJV, SNAPC3, FBXO31, GTF2IRD2, NLRP3, APLNR, ZNF136, NKX3-1, ZNF726P1,
ETV7

Gene list: hES H14
